polyarteritis nodosa
Caenorhabditis elegans, Alliance of Genome Resources disease annotations

A vasculitis that is characterized by necrotizing inflammation of medium or small arteries.

Identifier: DOID:9810
Synonyms: essential polyarteritis; necrotizing arteritis; periarteritis nodosa
Parent terms: is a Arteritis; is a Systemic Vasculitis; is a vascular skin disease
Evidence codes: IEA electronic annotation

Associated genes (1):
- let-756 (Protein let-756): marker via orthology, IEA based on FGF2 (Hsa)
